# membrane depolarization during action potential

Organism: Danio rerio
Source: Gene Ontology annotations
Aspect: biological process
Evidence codes: IBA biological aspect of ancestor

The process in which membrane potential changes in the depolarizing direction from the negative resting potential towards the positive membrane potential that will be the peak of the action potential.

Genes annotated directly: involved in, IBA (5):
cacna1fa, scn12aa, scn4aa, scn4ab, scn8ab

Identifier: GO:0086010
Parent terms: is a membrane depolarization; part of action potential
